LMO2 26923725 Chip-Seq HEMOGENIC-ENDOTHELIUM Mouse
Mus musculus, Enrichr library ChEA 2022

Study: PMID:26923725
Set type: target genes near binding peaks of a transcription factor in ChIP experiments
Resource: https://maayanlab.cloud/chea3/

Genes (1517):
Sox15, Smyd3, Mst1, Tac1, Syde2, Ugcg, Mex3b, Adra2b, Crh, Rit1, Chchd10, Tulp4, Fuca2, Clec3b, Tnrc6b, Ppp2r5e, Gse1, Rnf186, Dazap1, Rusc2, Csnk1a1, Otub1, Kif13a, Kdm4b, Kank1,
Herc1, Zbtb7a, Tbx3, Clvs1, Shisa9, Chst2, Hpx, Cplx2, Nos1ap, Hbs1l, Tbl1xr1, Nucks1, Gata4, Jazf1, Ppcdc, Slc45a1, Cep70, Irx3, Fxr2, Mtx2, Psmc4, Ssbp2, Psmb7, Ascc1, Nsmaf,
Mrpl51, Cd28, Gjb4, Htr6, Tns4, Sh3tc2, Sema4d, Akna, Usp44, Gpr75, Ift56, Atl2, Zbtb40, Fbxl17, Pdgfa, Acadvl, Prkce, Nccrp1, Pah, Anxa10, Lmod3, Pif1, Slc3a2, Dnmt3b, Asah2,
Golph3, Plrg1, Selp, Med17, Fstl4, Gpr137, Atf3, Tert, Ecel1, Napb, Ddc, Cdkl3, Dicer1, Slc7a14, Sesn2, Sele, Nxn, Ccdc90b, Klhl12, Ppm1g, Arhgef7, Slco2a1, B3gnt2, Il1b, B4galt5,
Me2, Stk10, Ptgdr, Zbtb44, Runx1t1, Sil1, Alcam, Ghr, Phyhd1, Vav3, Gstm3, Il17ra, Far2, Pla2g1b, Wdr81, Chml, Plekha6, Rev1, Cwc25, Mrc1, Tgfb1i1, Mapre2, Met, Agps, Slc38a3,
Cubn, Ier5, Ctnnbl1, Baalc, Gpr39, Ifng, Rnf115, Plcxd1, Acvrl1, Nid1, Nsun4, Gpat2, Lrrc9, Rbm19, Wdr76, Itsn1, Plxnb1, Dlgap1, Tktl2, Rbl1, Ndufs4, Wsb1, Rabep1, Snx30, Ap1s1,
Sox17, Gli3, Ifne, Ank1, Psmc3ip, Creg2, Phldb1, Thbs1, Pard3b, Rbm20, Cst11, Ncs1, Tbrg4, Klf16, Eea1, Ndfip2, Gpr26, Rpain, Grk5, Msln, Galnt12, Tbx2, Galnt10, Hsph1, Rnf38,
Tada1, Slc19a3, Arf4, Fbxl22, Dysf, Fancd2, Nostrin, Dram1, Dok5, Dennd4c, Mtdh, Rab20, Taf15, Cd109, Bank1, Olah, Myocd, Rap1b, Mreg, Rnf4, Herpud2, Ly6e, Smyd2, Zdhhc1, St8sia1,
Glrx3, Bmper, Tmem26, Pdk1, Enkur, Itpka, Cnot10, Bcor, Id3, Fzd9, Optc, Myo10, Dis3l2, Fa2h, Btnl4, Esr1, Slc22a3, Gpr37l1, Klhl6, Tdrd3, Stra8, Ep400, Fam167b, Txnrd2, Caps2,
Tcf4, Slbp, Dusp16, Scg3, Pcdha12, Cd302, Vcl, Ctnnb1, Nav2, Prdm1, Dhtkd1, Cpa6, Glp1r, Sorbs2, Ank2, Trpm7, Foxn3, Rrm1, Parp1, Fnbp1l, Trappc9, Lrrc30, Nav1, Clec7a, Pcid2,
Lsm6, Ctla4, Rab32, Usp20, Arl4c, Atp13a1, Insr, Pitpnm2, Eno1, Il10, Faim2, Lbp, Mylip, Rbms1, Usp18, Nek5, Ripply3, Bcar3, Vldlr, Apbb1, Fhit, Dusp26, Snx10, Abcb7, Trim29,
Trap1, Wdsub1, Ece1, Il1a, Sqle, Rdm1, Pex3, Nps, A1bg, Socs1, Grpr, Tmem108, Elmo1, Ebag9, Vcam1, Cd2ap, Ankrd50, Col4a2, Nrp2, Kalrn, Csf2, Fam81a, Mppe1, Slc17a5, Adam17,
Tnfrsf19, Rfx1, Mfhas1, Gfra1, Mki67, Spock2, Cdc42, Zfpl1, Map1lc3a, Adap1, Hcn4, Wwc1, Arhgap30, Smurf2, Sardh, Vstm2b, Hbp1, Azin1, Mphosph6, Glmn, Fstl1, St8sia2, Ssbp3, Dgcr2, Bcl2l14,
Sall1, Abcb9, Sntg2, Foxi2, Usp3, Papss2, Afap1l2, Mef2c, Pyy, S100a8, Mapre3, Mapre1, Ubxn11, Snrk, Atp8b2, Thsd7b, Tmprss2, Nuf2, Zeb2, Ifit3, Gtpbp4, Emp1, Rcan1, Cacng2, Adamts15,
Sec14l2, Ints10, Tnc, Rragc, Capza2, Tiam2, Klhdc7a, Ccdc68, Pcdhgb2, Scamp2, Col13a1, Srgap3, Mafa, Mtss1, Gphb5, Rufy1, Adra2c, Wdr37, Actl6a, Siah3, Mrpl17, Arid2, Etf1, Vamp3, Rbpms,
Doc2b, Cyp7b1, Pag1, Srrm4, Atxn1, Cnrip1, Fah, Myo1h, Slc38a9, Slc24a1, Bicd2, Aoc3, Ankrd46, Ldlrap1, Rc3h1, Ipo11, Klf15, Prkcq, Klf6, Kdm1a, Alkbh3, Rbm24, Pex5, Oxgr1, Ly6g6f,
Kcnf1, Cd70, Fst, Sdk2, Pan3, Rnf123, Ubl3, Cdc50a, Cox10, Camk2a, Uggt1, Lrrn4cl, Chst3, Ranbp1, Cul1, Ube2g1, Smad3, F10, Myo18b, Arl4a, Daam1, Jmjd1c, Ccdc6, Tcf12, Htr7,
Galk1, B4galt6, Crip3, Vegfa, Crnkl1, Myof, Tcp11, Spesp1, Slc1a1, Col4a1, Rnf220, Slc1a3, Hsd17b12, Prkd1, Prpf40a, Wdr36, Tmem232, Slc26a3, Fxyd4, Mctp2, Clic6, Gtf2e2, Cryz, Ryk, Bmp2,
Gas2l1, Setd4, Mllt6, Pou2f1, Myo19, Lrrc58, Kif12, Fbxl13, Acsl1, Spn, Clint1, Sorbs1, Runx3, Col9a3, Slc23a2, Aph1b, Hpdl, Vps33a, Ccnb2, Gnl2, Xrcc2, Frat1, Trpc6, Cdc42bpb, Zmynd8,
Pon1, Myo1f, Atp9b, P2rx7, Spry2, Ptch1, Zfp90, Hhex, Smad6, Prss48, Afg2a, Nufip2, Cd9, Odc1, Mafb, Ankrd1, Tapt1, Atf7, Dpysl3, Lifr, Trim33, Rpusd4, Pars2, Piwil1, Mpped2,
Smc3, Gstm1, Cd44, Amn, Gtf2ird1, Arsj, Prkca, Ttc19, Golm1, Trim8, Timm44, Yes1, Mgat5b, C1qtnf7, Patz1, Susd4, Elavl3, Wnt10b, Myl3, Cd200, Triobp, Hsp90aa1, Fam43a, Lrfn3, Ankrd6,
Clk3, Slc40a1, Psd3, Tbc1d30, Pgap1, Rab11a, Nell2, B4galt1, Ido2, Prss36, Erg, Zfyve9, G0s2, Ccdc125, Nrbf2, Plekha2, Acsm4, Aqp9, Coro2b, Shb, Scn8a, Eepd1, Rassf2, Tesc, Noc3l,
Eid1, Apba1, Sort1, Nxt1, Pck1, Celf2, St7, Per3, Rps14, Arhgef19, Atp6v1e2, Terf2, Atp8b3, Polr1d, Pthlh, Ifngr2, Tmem81, Hdac7, Gas7, Bhlha15, Socs3, Pip5k1b, Errfi1, P2ry1, Mdga1,
Gfod1, Ccr8, Fam124b, Txndc5, Rabl2, Fli1, Hspb8, Kif26b, Slc7a8, Scgn, Suz12, Pdgfc, Nrg2, Hs1bp3, Apbb1ip, Usp6nl, Nfat5, Creld1, Kifap3, Rspo2, Lsm5, Igf2bp1, Sulf2, Fam185a, Il12a,
Cd7, Slc25a21, Fbn2, Trps1, Shisa3, Dnajc11, Lpar3, Supv3l1, Casr, Gng2, Trib1, Mgat3, Trim71, Slc25a15, Tpbg, Dctd, Rasa4, Susd2, Fam43b, Myh3, Stard4, Rpl14, Brdt, Fto, Aipl1,
Gorab, Tjp2, Arhgap8, Serinc5, Kctd18, Akr1d1, Ddit4, Esrrg, Tac4, Ppib, Nap1l5, Tbc1d21, Cnpy3, Sh3gl3, Tmcc3, Ino80, Actr1a, Thada, Rhbdl3, Tbcel, Zc3h12c, Mctp1, Cnst, Kcnh5, Mgll,
Ext1, Gpr139, Helt, Icam2, Dnajc18, Acadsb, Snx11, Ercc3, Slc14a2, Eps15, Gadd45g, Cdk5r2, Gsc, Slc25a33, Prkar1a, Snrpd3, Otp, Ube3c, Tmem170b, Blcap, Ano4, Mab21l1, Ltbp1, Lrig2, Mn1,
Iqgap3, Nuak1, Zbp1, Patl1, Krt24, Myoz2, Mapkap1, Dync1li1, Stx18, Ccdc39, Rnf24, Dlg2, Mrps22, Schip1, Cdc14a, Igf2r, Nup35, Ano10, Csk, Meaf6, Slc1a4, Galnt11, Slc39a8, Spsb1, Blk,
Rcbtb2, Ankfy1, Btn1a1, Bdh1, Casp9, Smad7, Lrrc4, Cxcr5, Actbl2, Thsd4, Wipf2, Bmp5, Cdk15, Dmxl1, Chrac1, Rimklb, Anapc10, Vwf, Rnf150, Mrpl38, Smg5, Pde6h, Il17c, Rfx4, Angptl4,
Dlg1, Adcy9, Hivep2, Nsun7, Grid2ip, Acsf3, Adora2b, Clic4, Fez2, Agap1, Elf5, Pfkl, Pcgf5, Gtf3a, Grem2, Atp1b2, Spcs2, Catsperb, Dnajb8, Hivep3, Hsd17b2, Arhgap23, Dab2ip, Zswim6, Lrp2,
Dapk1, Rapgef3, Cand1, Mtmr3, Pla2g4a, Atp6v1b2, Gjd4, Cdkn2b, Cenph, Aplp2, Mrps31, Arl15, Sox4, Lsm3, Casz1, Pgf, Gcnt4, Ednrb, Iqgap2, Maea, Apba2, Klhdc4, Slc39a10, Synm, Neurog2,
Ralgapa2, Gpr68, Veph1, Tle3, St6galnac2, Otud1, Tm4sf5, Ccdc142, Rapgef5, Sec63, Slc38a4, Mlh1, Fzd2, Ctbs, Kctd20, Cd79a, Pdha2, Wipf3, Snx9, Egr2, Rps13, Sipa1l3, Tial1, Ly86, Frmd5,
Csnk2a1, Sgk1, Rpl31, Lamc3, Tdrd7, Ankrd24, Hey1, Atp6ap2, Mboat4, Lgals9, Ung, Fzd7, Cgnl1, Cadm1, Dap3, C2, Utp6, Ppp2cb, Ak5, Rbm18, Ptk6, Txk, Mlph, Pabpc1l, Ryr1,
Golga1, Stbd1, Foxo1, Corin, Slc24a2, Skap2, Ubap2l, Polr3k, Frem3, Fbxo32, Sec13, Fbrsl1, Rsl1d1, Upk3b, Cdhr3, Lonp1, Eif4a2, Armc3, Fam114a2, Actg2, Fmnl2, Rttn, Il15, Cpn2, Defa5,
Gata6, Slc41a2, Smap1, Man2c1, Vgll4, Iws1, Dcp2, Kcnk2, Ets2, Trim45, Rph3al, Thnsl2, Dym, Abca13, Rfwd3, Mrpl15, Adrb2, Vit, Pdgfra, Tbxas1, Peg10, Bbc3, Sack1d, Lgals8, Edn1,
Cpne5, Isl1, Vcan, Rbm47, Fbxo46, Fbxo36, Pde8b, Rnf182, Bcas1, Tspan9, Ppm1h, Ncoa3, Mixl1, Fgf6, Pygo1, Hlcs, Sepsecs, Kcnj15, Ywhae, Dlx3, Gnaq, Akap13, Kcnk3, Lingo3, Dpf3,
Akap6, Arg1, Colec12, Dmc1, Fat3, Iqsec1, Arl6ip6, Dynll2, Hsp90b1, Aptx, Nod2, Cd180, Celsr2, Exo1, Fnta, Lima1, Plxnd1, Smyd4, Rpl38, Ppargc1b, Cd300c, Kctd5, Cdk19, Stk3, Prkg1,
Wwox, Fam167a, Tmem65, Pgd, Slc30a7, Ptpn13, Plxna4, Npepps, Gpx3, St3gal1, Cecr2, Tmem44, Cdc42bpa, Derl3, Zfp64, Pemt, Anapc1, Kpna2, Krit1, Notch2, Tpte, Gabrg2, Snrpa1, Kcmf1, Dpp6,
Ntf3, Casq2, Tor2a, Scarb2, Tspan8, Tnfrsf13b, Add2, Adra2a, Foxi1, Txlnb, Gfra3, Spred1, Angpt4, Aldh3a1, Taf1c, Mycbp2, Oas3, Phkb, Gtsf1, Fbxw11, Fnbp1, Isyna1, Cldn23, Tcof1, Slc2a9,
Idi1, Dcaf4, Sh2d4a, Nmbr, Nphp3, Kit, Ptchd3, Twist2, Parvg, Bet1, Twsg1, Tomm22, Cryzl1, Rab27b, Yipf5, Mtch2, Mro, Chd4, Nrip1, Pdzd2, Dppa4, Cdc16, Socs6, Gns, Myo7a,
Mep1b, Rbbp6, Fam98b, Galntl5, Mrps28, Hibadh, Dgki, Sh3pxd2a, Evc2, Engase, Psmc3, Mtmr10, Abcc12, Msra, Cenpf, Appl1, Cdc5l, Smarca2, Srpk1, Abhd5, Gadl1, Has2, Tab1, Isl2, Fshb,
Luzp1, Cdk3, Mcoln3, Reg4, Frmd4a, Acoxl, Spire2, Snapc5, Pamr1, Mapk9, Frs2, Wscd2, Lefty2, Cspg4, Sav1, Cdh13, Cdon, Adam18, Sack1a, Micall2, Avpr1a, Tmem131, Lcor, Adcy7, Mrpl36,
Msx2, Hs6st1, Nr6a1, Igdcc4, Cachd1, Plcg2, St6gal1, Agbl2, Sh3rf3, Fbxo34, Emilin3, Srebf1, Neil3, Ap1s3, Phf21b, Macf1, Osgin1, Cacna1a, Fam47e, Abhd15, Hspa9, Klhl25, Arhgap4, Bid, Pld1,
Akap7, Arap3, Srgap2, Prpf18, Klhl17, Elavl4, Ldb2, Ctdp1, Hhla1, Rdh10, Prpf3, Tcf7l1, Prickle1, Fscn2, Pcbp1, Grin3a, Tsnax, Prokr1, Ebf1, Pigo, Rapgef2, Gmfg, Gp2, Emx2, Map4k2,
Mbp, Prg2, Hunk, Rheb, Trafd1, Traf4, Fsip1, Bmp7, Meox1, Igsf6, Cradd, Cda, Kif11, Podxl, Ctsh, Ube2u, Grk4, Xtbd1, Ahcyl2, Rasgef1b, Fndc3a, Rhob, Rell1, Tubgcp4, Itgb3, Svop,
Rap1gds1, Pnpla1, Eif2b3, Irf8, Ttll9, Slc38a1, Insc, Prima1, Spry4, Lcp2, Ndrg1, Erc2, Tmem50a, Frmpd1, Syt17, Slc12a8, Kcnj5, Mtnr1a, Ubash3b, Scrn1, Tmem38a, Stab2, Phax, Camk2d, Mad1l1,
Tm9sf1, Smoc1, Ric8b, Thrap3, Nr5a1, Rab4a, Lzic, Xrcc3, Dhx35, Sema7a, Hrh2, Krtap12-1, Neurl1b, Map3k4, Man1c1, Cyp26c1, Cux1, Ppih, Hmgcr, Arpc2, Jarid2, Ddx42, Clstn2, Cyp17a1, Usp39,
Degs2, Arhgap31, Aplnr, Tbc1d22a, Sgms2, Pkdcc, Mycbpap, Slc25a24, Abra, Crtam, Spata19, Tgfa, Cacna1i, Adamts6, Ktn1, Mbnl2, Hdac4, Aplf, Casp12, Arhgef18, Slc22a12, St6galnac3, Abca12, St6galnac4, Rnf19a,
Slfnl1, Arhgap24, Cacna1d, Dazl, Gfral, Acat1, Pf4, Gpr156, Cox7a2l, Zdhhc21, Il22ra1, Atp9a, Etfa, Vax1, Cartpt, Fcho1, Gnpnat1, Ambp, Oxt, Klf10, Ntm, Hmgn3, Vash2, Syt6, Nup210,
Smpd1, Cd300e, Oprd1, Fndc3b, Mrpl1, Nfil3, Grip1, Grb7, Nol7, Mcph1, Prune2, Ldlrad3, Adipor2, Mmd2, Nt5dc3, Foxj2, Rell2, Nat1, Snn, Tnfsf8, Ubl7, Tsc22d1, Sdhaf1, Cd47, Garnl3,
Foxl1, Efnb2, Ypel2, Uck1, Kcnip3, Ube4b, Armc6, Fmn2, Clps, Aprt, Tacr1, Maml2, Aven, Chmp6, Hace1, Bag4, Mdfic, Capn7, Zdhhc19, Ankle2, Ogfrl1, Picalm, Dhcr24, Aurkb, Mtmr2,
B9d1, Fam162a, Incenp, Sp5, Tiam1, Acvr2a, Ankrd17, Atxn10, Eif2d, Mycn, Ets1, Rilpl2, Zfpm1, Lmx1b, Grm4, Enpp3, Arid1b, Plcd3, Exoc6b, Lmbrd2, Pi16, Ift88, Klhl38, Fggy, Stc2,
Foxd1, Vti1b, Cd82, Map2k5, Atf7ip, Rps6ka1, Nab1, Acot2, Fads1, Nmd3, Apoh, Nr4a3, Tes, Kctd17, Lbh, Fam180a, Bin1, Mbtps1, Lrrc23, Utp3, Foxk1, Dus1l, Prox1, Sc5d, Tnfrsf8,
Gimap5, Phf21a, Crispld2, Aarsd1, Commd10, Rpap3, Phactr1, Gulp1, Syt13, Tmc5, Nphp4, Vps28, C1qtnf3, Krt17, Fry, Rybp, Hmcn1, Mfsd2b, Rasl11a, Arhgap29, Irx5, Elfn2, Mrpl39, Msi2, Vopp1,
Tnik, Dnajc6, Atp6v0a1, Gnptab, Inpp4b, Hecw2, Nup88, Shroom3, Syn3, Ndufa6, Ablim2, Nhlrc2, Scyl3, Gap43, Il13, Sh3bp4, Ddr1, Palld, Nop2, Med23, Ptpra, Psmd1, Ccnk, Skap1, Adora3,
Ccdc158, Mtch1, Dusp4, Purg, Poll, Hlx, Kcnj16, Irs2, Gramd1b, Umps, Atp2b4, Dpy19l1, Eri1, Aff3, Meis1, Plac9, Sp3, Ttbk2, Lyrm4, Erp27, Ark2c, Guca1b, Six1, Ino80e, Ppm1b,
Adam12, Ropn1l, Ptpn3, Mdm2, Fam171a1, Rapgef4, Ar, Cav3, Ndufa13, Nf1, Mcm9, Lepr, Il5, Adrb1, Ptprm, Lingo1, Ola1, E2f3, Pof1b, Dkk2, Mt4, Cd83, Wdr48, Rps7, Fam184a,
Runx1, Tat, Spink7, Nsg1, Pfkfb3, Neo1, Tuba1c, Rgs17, Bdp1, Syne1, Onecut3, Clrn1, Sorcs2, Tectb, Rab10, Cyp26a1, Cd5l, Acads, N4bp2l1, Slc30a5, Prkacb, Usf1, Ptprz1, Aldh18a1, Jph3,
Mon1b, Hgsnat, Dpm1, Ttll7, Ttc7b, Evpl, Cep63, Sbf2, Creb3l1, Ift70b, Fgd3, Slc7a6os, Gsta2, Il1r2, Tnks, Mta3, Slc22a23, Sp7, Tmem100, Tph2, Fbxo41, Slc44a5, Pnpla6, Tinag, Lipc,
Edem3, Kif1b, Trim32, Otoa, Sez6, Slc36a1, Spata9, Ptpn20, Ibtk, Frem1, Slc35b1, Rho, Nek6, Numa1, Slc7a1, Boll, Slc17a2, Kcnq5, Gpt, Cables1, Tmed1, Susd1, Brd7, Nes, Cdkn3,
Api5, Myo1b, Rspo1, Galnt2, Socs5, Gprc5d, Insm1, Slc15a1, Pou4f2, Usp38, Tbc1d9, Fbf1, Pde11a, Ascc2, Ubxn8, Cacng5
